Organism: Mus musculus
Source: PanglaoDB
Organ: Thymus
Germ layer: Endoderm

Canonical markers (20):
Cd38, Cidea, Cd4, Cd5, Cd2, Tnf, Notch1, Cd27, Cd69, Ezr, Il2ra, Ucp2, Tshr, Ms4a4b, Cd8a, Cd28, Bcl6, Cxcr4, Tagap, Slamf1

Cell type: Thymocytes
